Organism: Homo sapiens
Source: miEAA, miRTarBase mature

microRNAs (39):
- hsa-miR-429
- hsa-miR-374a-5p
- hsa-miR-8063
- hsa-miR-4793-3p
- hsa-miR-5697
- hsa-miR-766-3p
- hsa-miR-4252
- hsa-miR-548f-5p
- hsa-miR-548x-5p
- hsa-miR-548aj-5p
- hsa-miR-8073
- hsa-miR-1244
- hsa-miR-6512-3p
- hsa-miR-513a-3p
- hsa-miR-548e-5p
- hsa-miR-369-3p
- hsa-miR-513c-3p
- hsa-miR-4470
- hsa-miR-126-5p
- hsa-miR-8084
- hsa-miR-944
- hsa-miR-548g-5p
- hsa-miR-221-5p
- hsa-miR-374b-5p
- hsa-miR-200b-3p
- hsa-miR-4480
- hsa-miR-5692c
- hsa-miR-4698
- hsa-miR-607
- hsa-miR-200c-3p
- hsa-miR-7703
- hsa-miR-5692b
- hsa-miR-3606-3p
- hsa-miR-1276
- hsa-miR-508-5p
- hsa-miR-4795-3p
- hsa-miR-3128
- hsa-miR-6720-5p
- hsa-miR-6849-3p

microRNA set: AVPR1A
